Organism: Homo sapiens
Source: Enrichr library PFOCR Pathways 2023
Set type: genes read from a pathway figure of a published paper
Resource: https://pfocr.wikipathways.org/

Genes (9):
- CREBBP (CREB binding lysine acetyltransferase)
- FOS (Fos proto-oncogene, AP-1 transcription factor subunit)
- IL6 (interleukin 6)
- MTOR (mechanistic target of rapamycin kinase)
- SRF (serum response factor)
- STAT3 (signal transducer and activator of transcription 3)
- STAT5B (signal transducer and activator of transcription 5B)
- STAT6 (signal transducer and activator of transcription 6)
- YY1 (YY1 transcription factor)

Gene set: PMC3945866 F6
Study: PMC3945866
